microRNA set: GO0006734 nadh metabolic process
Species: Rattus norvegicus
Database: miEAA, miRWalk GO mature

microRNAs (1):
- rno-miR-214-3p
